MP:0004185 abnormal adipocyte glucose uptake
Mus musculus, Enrichr library MGI Mammalian Phenotype 2017

Set type: genes associated with a phenotype

Genes (25):
- Trip10 (thyroid hormone receptor interactor 10)
- Tlr2 (toll-like receptor 2)
- Ptpn11 (protein tyrosine phosphatase, non-receptor type 11)
- Akt2 (Akt serine/threonine kinase 2)
- Npy1r (neuropeptide Y receptor Y1)
- Ank2 (ankyrin 2, brain)
- Col5a3 (collagen, type V, alpha 3)
- Pparg (peroxisome proliferator activated receptor gamma)
- E2f1 (E2F transcription factor 1)
- INS
- Tnks2 (tankyrase, TRF1-interacting ankyrin-related ADP-ribose polymerase 2)
- Prkcq (protein kinase C, theta)
- Tbc1d4 (TBC1 domain family, member 4)
- Trarg1 (trafficking regulator of GLUT4 (SLC2A4) 1)
- Stra6 (stimulated by retinoic acid gene 6)
- Cebpa (CCAAT/enhancer binding protein alpha)
- Mark2 (MAP/microtubule affinity regulating kinase 2)
- Gatm (glycine amidinotransferase (L-arginine:glycine amidinotransferase))
- Slc2a4 (solute carrier family 2 (facilitated glucose transporter), member 4)
- Bglap (bone gamma carboxyglutamate protein)
- Sesn2 (sestrin 2)
- Prkca (protein kinase C, alpha)
- Crtc2 (CREB regulated transcription coactivator 2)
- Mark3 (MAP/microtubule affinity regulating kinase 3)
- Fabp5 (fatty acid binding protein 5, epidermal)
